Organism: Homo sapiens
Source: DGIdb

Targets (116):
- PKN2 (protein kinase N2): DTC
- MAP4K5 (mitogen-activated protein kinase kinase kinase kinase 5): DTC
- KIT (KIT proto-oncogene, receptor tyrosine kinase): inhibitor; DTC, MyCancerGenome, TALC
- TNK2 (tyrosine kinase non receptor 2): DTC
- CAMK2G (calcium/calmodulin dependent protein kinase II gamma): DTC
- TAOK1 (TAO kinase 1): DTC
- MAP2K2 (mitogen-activated protein kinase kinase 2): DTC
- CDK2 (cyclin dependent kinase 2): DTC
- LYN (LYN proto-oncogene, Src family tyrosine kinase): inhibitor; DTC, MyCancerGenome, TALC
- PDGFRB (platelet derived growth factor receptor beta): DTC
- NEK4 (NIMA related kinase 4): DTC
- PTK2B (protein tyrosine kinase 2 beta): DTC
- MAPK8 (mitogen-activated protein kinase 8): DTC
- ERBB2 (erb-b2 receptor tyrosine kinase 2): DTC
- ERBB4 (erb-b2 receptor tyrosine kinase 4): DTC
- CSNK1G3 (casein kinase 1 gamma 3): DTC
- FLT1 (fms related receptor tyrosine kinase 1): DTC
- CAMK2A (calcium/calmodulin dependent protein kinase II alpha): DTC
- LTK (leukocyte receptor tyrosine kinase): DTC
- STK17A (serine/threonine kinase 17a): DTC
- ALK (ALK receptor tyrosine kinase): DTC
- TSSK2 (testis specific serine kinase 2): DTC
- BLK (BLK proto-oncogene, Src family tyrosine kinase): DTC
- RET (ret proto-oncogene): DTC
- JAK2 (Janus kinase 2): DTC
- ROCK1 (Rho associated coiled-coil containing protein kinase 1): DTC
- JAK3 (Janus kinase 3): DTC
- DYRK1B (dual specificity tyrosine phosphorylation regulated kinase 1B): DTC
- PDPK1 (3-phosphoinositide dependent protein kinase 1): DTC
- LIMK1 (LIM domain kinase 1): DTC
- PRKCG (protein kinase C gamma): DTC
- MAP3K20 (mitogen-activated protein kinase kinase kinase 20): DTC
- LCK (LCK proto-oncogene, Src family tyrosine kinase): DTC
- FER (FER tyrosine kinase): DTC
- MAP4K2 (mitogen-activated protein kinase kinase kinase kinase 2): DTC
- AXL (AXL receptor tyrosine kinase): DTC
- MARK2 (microtubule affinity regulating kinase 2): DTC
- PDGFRA (platelet derived growth factor receptor alpha): DTC
- PIM3 (Pim-3 proto-oncogene, serine/threonine kinase): DTC
- AURKC (aurora kinase C): inhibitor; ChEMBL, TdgClinicalTrial
- PRKCZ (protein kinase C zeta): DTC
- PRKCI (protein kinase C iota): DTC
- MKNK2 (MAPK interacting serine/threonine kinase 2): DTC
- PRKACA (protein kinase cAMP-activated catalytic subunit alpha): DTC
- IGF1R (insulin like growth factor 1 receptor): DTC
- NTRK2 (neurotrophic receptor tyrosine kinase 2): DTC
- CAMK2B (calcium/calmodulin dependent protein kinase II beta): DTC
- MARK3 (microtubule affinity regulating kinase 3): DTC
- BTK (Bruton tyrosine kinase): inhibitor; DTC, MyCancerGenome, TALC
- PRKX (protein kinase cAMP-dependent X-linked catalytic subunit): DTC
- FGFR1 (fibroblast growth factor receptor 1): DTC
- MATK (megakaryocyte-associated tyrosine kinase): DTC
- PRKD2 (protein kinase D2): DTC
- MELK (maternal embryonic leucine zipper kinase): DTC
- SGK2 (serum/glucocorticoid regulated kinase 2): DTC
- FLT3 (fms related receptor tyrosine kinase 3): inhibitor; DTC, MyCancerGenome, TALC
- TBK1 (TANK binding kinase 1): DTC
- EGFR (epidermal growth factor receptor): DTC
- CLK2 (CDC like kinase 2): DTC
- MINK1 (misshapen like kinase 1): DTC
- KDR (kinase insert domain receptor): inhibitor; DTC, GuideToPharmacology
- CHEK2 (checkpoint kinase 2): DTC
- NEK2 (NIMA related kinase 2): DTC
- CLK4 (CDC like kinase 4): DTC
- FGFR3 (fibroblast growth factor receptor 3): DTC
- ROCK2 (Rho associated coiled-coil containing protein kinase 2): DTC
- CSNK1G2 (casein kinase 1 gamma 2): DTC
- CDC42BPA (CDC42 binding protein kinase alpha): DTC
- IRAK1 (interleukin 1 receptor associated kinase 1): DTC
- CSNK1D (casein kinase 1 delta): DTC
- MAPK9 (mitogen-activated protein kinase 9): DTC
- BRSK1 (BR serine/threonine kinase 1): DTC
- IKBKE (inhibitor of nuclear factor kappa B kinase subunit epsilon): DTC
- FRK (fyn related Src family tyrosine kinase): DTC
- FYN (FYN proto-oncogene, Src family tyrosine kinase): DTC
- PLK4 (polo like kinase 4): DTC
- PRKG1 (protein kinase cGMP-dependent 1): DTC
- MST1R (macrophage stimulating 1 receptor): DTC
- CHEK1 (checkpoint kinase 1): DTC
- PRKD3 (protein kinase D3): DTC
- HIPK2 (homeodomain interacting protein kinase 2): DTC
- IRAK4 (interleukin 1 receptor associated kinase 4): DTC
- CSF1R (colony stimulating factor 1 receptor): DTC
- PRKAA1 (protein kinase AMP-activated catalytic subunit alpha 1): DTC
- DCLK1 (doublecortin like kinase 1): DTC
- FLT4 (fms related receptor tyrosine kinase 4): DTC
- HIPK4 (homeodomain interacting protein kinase 4): DTC
- ABL1 (ABL proto-oncogene 1, non-receptor tyrosine kinase): inhibitor; DTC, MyCancerGenome, TALC
- INSR (insulin receptor): DTC
- CDC7 (cell division cycle 7): DTC
- STK3 (serine/threonine kinase 3): DTC
- PRKCD (protein kinase C delta): DTC
- ITK (IL2 inducible T cell kinase): DTC
- PAK1 (p21 (RAC1) activated kinase 1): DTC
- MAP2K1 (mitogen-activated protein kinase kinase 1): DTC
- AURKA (aurora kinase A): inhibitor; ChEMBL, DTC, MyCancerGenome, TALC, TTD, TdgClinicalTrial
- AURKB (aurora kinase B): inhibitor; ChEMBL, GuideToPharmacology, MyCancerGenome, TALC, TTD, TdgClinicalTrial
- PRKCQ (protein kinase C theta): DTC
- CAMK2D (calcium/calmodulin dependent protein kinase II delta): DTC
- SRC (SRC proto-oncogene, non-receptor tyrosine kinase): DTC
- CSNK1G1 (casein kinase 1 gamma 1): DTC
- DAPK3 (death associated protein kinase 3): DTC
- CDK7 (cyclin dependent kinase 7): DTC
- SYK (spleen associated tyrosine kinase): DTC
- AKT1 (AKT serine/threonine kinase 1): inhibitor; MyCancerGenome, TALC
- CDK1 (cyclin dependent kinase 1): DTC
- MET (MET proto-oncogene, receptor tyrosine kinase): DTC
- RPS6KB1 (ribosomal protein S6 kinase B1): DTC
- ROS1 (ROS proto-oncogene 1, receptor tyrosine kinase): DTC
- MAP4K4 (mitogen-activated protein kinase kinase kinase kinase 4): DTC
- TSSK1B (testis specific serine kinase 1B): DTC
- TYK2 (tyrosine kinase 2): DTC
- CDK5 (cyclin dependent kinase 5): DTC
- PAK4 (p21 (RAC1) activated kinase 4): DTC
- ACVR1 (activin A receptor type 1): DTC
- LRRK2 (leucine rich repeat kinase 2): DTC

Compound: CENISERTIB
